abnormal anterior-posterior axis, curved dorsal
Xenopus laevis, Xenbase phenotype annotations

Any abnormal anterior-posterior axis that is curved dorsally.

Identifier: XPO:0103602
Synonyms: curved dorsal anterior-posterior axis

Genes whose perturbation gives this phenotype (8):
- zic3.S (Zic family member 3 S homeolog): morpholino injection PMID:22285814
- tmem79.L (transmembrane protein 79 L homeolog): morpholino injection PMID:32924931
- rbm38.S (RNA binding motif protein 38 S homeolog): mRNA injection PMID:22261149
- hira.S (histone cell cycle regulator S homeolog): morpholino injection PMID:22813747
- tmem79.S (transmembrane protein 79 S homeolog): morpholino injection PMID:32924931
- zic3.L (Zic family member 3 L homeolog): morpholino injection PMID:22285814
- hira.L (histone cell cycle regulator L homeolog): morpholino injection PMID:22813747
- rbm38.L (RNA binding motif protein 38 L homeolog): mRNA injection PMID:22261149
